embryonic longitudinal glial cell
Drosophila melanogaster, FlyBase phenotype annotations (phenotypic class, or the anatomical structure affected)

Embryonic glial cell that is derived from the longitudinal glioblast (LGB) (Beckervordersandforth et al., 2008). It lies at the interface between the cell body rind and the synaptic neuropil of the ventral nerve cord (Ito et al., 1995). There are nine of these cells per hemineuromere in the late embryo (Ito et al., 1995; Beckervordersandforth et al., 2008). Two of these cells are produced by the first (symmetric) division of the LGB and they migrate medially (Klambt and Goodman, 1991). One of the two initial progeny differentiates into the lateral posterior longitudinal glial cell and the other divides to generate the other eight longitudinal glia (Klambt and Goodman, 1991; Peco et al., 2016). At embryonic stage 15 all of the interface glia are aligned dorsally in two rows above the longitudinal connectives (Ito et al., 1995). At early stage 16 two cells in the lateral row begin to move laterally, and one in the medial row moves ventrally along the medial border of the connective neuropil, passing by the cluster of midline glial cells (Ito et al., 1995). The ventral and lateral interface glia occupy their final (larval) positions by early stage 17 (Ito et al., 1995).

Identifier: FBbt:00001311
Synonyms: embryonic interface glial cell; embryonic LG; IG
Parent terms: is a CNS glial cell; is a embryonic glial cell; is a longitudinal glial cell; part of embryonic ventral nerve cord
Child terms with annotated genes: embryonic dorsal longitudinal glial cell (1); embryonic ventral longitudinal glial cell (1)

Genes whose perturbation gives this phenotype (12):
- htl (heartless): htl<S1-28> PMID:9187139
- robo3 (roundabout 3): robo3<1> PMID:18273400
- fand (fandango): fand<05488> PMID:9636088
- gcm (glial cells missing): gcm<5> PMID:11277403
- dap (dacapo): dap<04454> PMID:15167898
- pros (prospero): pros<JO13> PMID:15167898
- Hem (HEM-protein): Hem<unspecified> PMID:10766742
- foi (fear-of-intimacy): foi<B1-089> PMID:15464587
- repo (reversed polarity): repo<64> PMID:7607085; repo<64> PMID:19635453
- robo1 (roundabout 1): robo1<3> PMID:11124116; robo1<3> PMID:18273400; robo1<5> PMID:11124116
- robo2 (roundabout 2): robo2<8> PMID:18273400
- pnt (pointed): pnt<rM254> PMID:8033206

Further genes annotated to more specific terms (1):
Sgf11
